# Osteomyelitis leading to amputation due to slow healing fractures

Organism: Homo sapiens
Source: Human Phenotype Ontology gene annotations

Genes with this phenotype in their diseases (2):
- MPV17 (mitochondrial inner membrane protein MPV17): mitochondrial DNA depletion syndrome 6 (hepatocerebral type) (OMIM:256810)
- MTAP (methylthioadenosine phosphorylase): diaphyseal medullary stenosis-bone malignancy syndrome (OMIM:112250)

Identifier: HP:0005010
Parent terms: is a Osteomyelitis
